Gene set: Hymecromone
Species: Homo sapiens
Database: Harmonizome dataset CTD Gene-Chemical Interactions
Link: http://ctdbase.org/detail.go?type=chem&acc=D006923
Set type: chemical
Association: gene-chemical associations by manual literature curation
Measurement: association by literature curation

Genes (16):
UGT1A7 UGT2B17 UGT1A6 ADIPOQ CYP2E1 UGT1A8 SULT1A1 UGT2B15 UGT1A3 UGT1A9 UGT1A10 CAT UGT2B11 UGT1A1 UGT2A1 ABCG2
